Organism: Homo sapiens
Source: miEAA, NPInter precursor

microRNAs (3):
hsa-mir-206, hsa-mir-30c-1, hsa-mir-448

microRNA set: SLC25A16
